anistreplase pharmacodynamics pathway
Rattus norvegicus, Rat Genome Database Pathway Ontology annotations

The pathway of anistreplase-target interaction and of the biochemical or physiological responses to drug. An anithrombic drug, anistreplase cleaves a bond in plasminogen to form plasmin. Genetic variations can cause differences in the response of the organism to the drug.

Identifier: PW:0001664
Parent terms: is a anistreplase drug pathway
Evidence codes: ISO sequence orthology

Genes annotated directly: ISO from SMPDB (20):
F3 Vkorc1 F11 Col1a1 Fgb Fgg F2 F8 Ggcx F13a1 F12 Plg F7 Plat F9 Fga F10 Klkb1 F13b F5
